Organism: Macaca mulatta
Source: Gene Ontology annotations
Aspect: molecular function
Evidence codes: IEA electronic annotation

Genes annotated directly (1):
- VEGFA: enables, IEA

GO term: vascular endothelial growth factor receptor 1 binding
Binding to a vascular endothelial growth factor receptor 1.
Identifier: GO:0043183
Synonyms: Flt-1 binding; VEGF receptor 1 binding; VEGFR 1 binding
Parent terms: is a vascular endothelial growth factor receptor binding
